1-phosphatidylinositol-3-kinase activity
Homo sapiens, Gene Ontology annotations

Catalysis of the reaction: a 1-phosphatidyl-1D-myo-inositol + ATP = a 1-phosphatidyl-1D-myo-inositol 3-phosphate + ADP + H+.

Identifier: GO:0016303
Synonyms: 1-phosphatidylinositol 3-kinase activity; PI3-kinase activity; PI3K; PtdIns-3-kinase activity
Parent terms: is a phosphatidylinositol kinase activity
Aspect: molecular function
Evidence codes: IBA biological aspect of ancestor; IDA direct assay; IEA electronic annotation; IMP mutant phenotype; ISS sequence or structural similarity; NAS non-traceable author statement; TAS traceable author statement

Genes annotated directly (10):
- ATM (ATM serine/threonine kinase): enables, IMP PMID:11375976
- PIK3C2A (phosphatidylinositol-4-phosphate 3-kinase catalytic subunit type 2 alpha): enables, IDA PMID:10766823; IDA PMID:10805725; IDA PMID:11239472; TAS PMID:17371240; 4 more
- PIK3C2B (phosphatidylinositol-4-phosphate 3-kinase catalytic subunit type 2 beta): enables, IDA PMID:10805725; IDA PMID:11533253; IDA PMID:9830063; IEA; 1 more
- PIK3C2G (phosphatidylinositol-4-phosphate 3-kinase catalytic subunit type 2 gamma): enables, NAS PMID:9878262; IEA; ISS; IBA
- PIK3C3 (phosphatidylinositol 3-kinase catalytic subunit type 3): enables, IMP PMID:20208530; IDA PMID:25327288; TAS PMID:7628435; TAS; 2 more
- PIK3CA (phosphatidylinositol-4,5-bisphosphate 3-kinase catalytic subunit alpha): enables, TAS PMID:19200708; IDA PMID:2174051; IDA (part of neutrophil chemotaxis; part of interleukin-8-mediated signaling pathway) PMID:9096344; IEA; 2 more
- PIK3CB (phosphatidylinositol-4,5-bisphosphate 3-kinase catalytic subunit beta): enables, TAS PMID:10570282; TAS PMID:21035500; IEA; IBA
- PIK3CD (phosphatidylinositol-4,5-bisphosphate 3-kinase catalytic subunit delta): enables, TAS PMID:17290298; NAS PMID:9235916; IEA; IBA
- PIK3CG (phosphatidylinositol-4,5-bisphosphate 3-kinase catalytic subunit gamma): enables, IDA PMID:11277933; IDA PMID:16123124; TAS PMID:17290298; TAS PMID:7624799; 2 more
- PIK3R3 (phosphoinositide-3-kinase regulatory subunit 3): enables, TAS PMID:9524259

Complexes and other annotated entities (2):
- Phosphatidylinositol 3-kinase complex, class III, UVRAG variant: enables, IDA PMID:8999962
- Phosphatidylinositol 3-kinase complex, class III, ATG14 variant: enables, IDA PMID:8999962
